# cytoplasmic stress granule assembly

Organism: Mus musculus
Source: Gene Ontology annotations
Aspect: biological process
Evidence codes: IBA biological aspect of ancestor; IDA direct assay; IEA electronic annotation; IMP mutant phenotype; ISO sequence orthology; ISS sequence or structural similarity

The aggregation, arrangement and bonding together of proteins and RNA molecules to form a cytoplasmic stress granule.

Genes annotated directly (15):
- Ang (angiogenin, ribonuclease, RNase A family, 5): involved in, ISS; ISO
- Atxn2 (ataxin 2): involved in, IBA; ISO
- Atxn2l (ataxin 2-like): involved in, IBA
- Bicd1 (BICD cargo adaptor 1): involved in, IMP PMID:19825938
- Cirbp (cold inducible RNA binding protein): involved in, IDA PMID:17967451
- Ddx3x (DEAD box helicase 3, X-linked): involved in, IMP PMID:31511697; ISS; ISO
- Ddx6 (DEAD-box helicase 6): involved in, IBA
- Dync1h1 (dynein cytoplasmic 1 heavy chain 1): involved in, IMP PMID:19825938
- Eif2s1 (eukaryotic translation initiation factor 2, subunit 1 alpha): involved in, IMP (happens during protein phosphorylation; part of cellular response to oxidative stress) PMID:27430620
- Fmr1 (fragile X messenger ribonucleoprotein 1): involved in, ISS; ISO
- Grb7 (growth factor receptor bound protein 7): involved in, IMP PMID:18273060
- Lsm14a (LSM14A mRNA processing body assembly factor): involved in, IBA
- Pum2 (pumilio RNA-binding family member 2): acts upstream of or within, IDA PMID:16775137
- Rps23 (ribosomal protein S23): involved in, IEA; ISO
- Ubap2l (ubiquitin-associated protein 2-like): involved in, ISS; IBA; ISO

Genes annotated directly: involved in, ISO (6):
Ang4 Ang3 Heca Ang5 Ang6 Ang2

Genes annotated directly: acts upstream of or within, ISO (5):
- Caprin1 (cell cycle associated protein 1)
- Usp10 (ubiquitin specific peptidase 10)
- Qki (quaking, KH domain containing RNA binding)
- Trim21 (tripartite motif-containing 21)
- Mettl1 (methyltransferase 1, tRNA methylguanosine)

Genes annotated directly: involved in, ISS; IEA; ISO (7):
Dazap2, Ythdf2, Ythdf3, Ogfod1, C9orf72, Csde1, Tia1

Genes annotated directly: involved in, ISS; IBA; IEA; ISO (4):
- G3bp1 (G3BP stress granule assembly factor 1)
- G3bp2 (G3BP stress granule assembly factor 2)
- Prrc2c (proline-rich coiled-coil 2C)
- Ythdf1 (YTH N6-methyladenosine RNA binding protein 1)

Identifier: GO:0034063
Parent terms: is a membraneless organelle assembly
